microRNA set: GO0043248 proteasome assembly
Species: Homo sapiens
Database: miEAA, miRWalk GO mature

microRNAs (26):
hsa-let-7b-5p, hsa-let-7c-5p, hsa-miR-1-3p, hsa-miR-100-5p, hsa-miR-10b-5p, hsa-miR-1236-3p, hsa-miR-125b-5p, hsa-miR-155-5p, hsa-miR-16-5p, hsa-miR-19b-3p, hsa-miR-24-3p, hsa-miR-26b-5p, hsa-miR-301a-3p, hsa-miR-320a-3p, hsa-miR-324-5p, hsa-miR-484, hsa-miR-744-5p, hsa-miR-769-3p, hsa-miR-877-3p, hsa-miR-877-5p, hsa-miR-92a-3p, hsa-miR-93-3p, hsa-miR-93-5p, hsa-miR-940, hsa-miR-96-5p,
hsa-miR-98-5p
